GO term: DNA-templated DNA replication maintenance of fidelity
Species: Candida parapsilosis CDC317
Database: Gene Ontology annotations
Description: A DNA metabolic process that prevents or corrects errors to ensure that DNA is replicated accurately. Errors can be corrected either by intrinsic DNA polymerase proofreading activity or via mismatch repair.
Identifier: GO:0045005
Synonyms: DNA-dependent DNA replication maintenance of fidelity; maintenance of fidelity involved in DNA-dependent DNA replication
Parent terms: is a DNA metabolic process; part of DNA-templated DNA replication
Child terms with annotated genes: replication fork processing (14); mismatch repair involved in maintenance of fidelity involved in DNA-dependent DNA replication (1); cell cycle DNA replication maintenance of fidelity (9)
Aspect: biological process
Evidence codes: IEA electronic annotation

Genes annotated directly (2):
- CPAR2_213880 (uncharacterized protein): acts upstream of or within, IEA
- CTF18 (Ctf18p): acts upstream of or within, IEA

Further genes annotated to more specific terms (16):
- CAC2 (Cac2p)
- CAS1 (ATP-dependent DNA helicase)
- CPAR2_206520 (uncharacterized protein)
- CPAR2_402350 (translocase)
- CPAR2_405610 (DNA helicase)
- CPAR2_603660 (uncharacterized protein)
- CSM3 (Csm3p)
- DNA2 (bifunctional ATP-dependent DNA helicase/ssDNA endodeoxyribonuclease)
- MMS22 (Mms22p)
- MPH1 (3'-5' DNA helicase)
- PIF1 (DNA helicase)
- RAD50 (MRX complex DNA-binding subunit)
- RAD51 (recombinase)
- RNH35 (ribonuclease H2 catalytic subunit)
- RPN10 (proteasome regulatory particle base subunit)
- SMT3 (SUMO family protein)
